# GTP biosynthetic process (GO:0006183)

Organism: Danio rerio
Source: FishEnrichr library GO Biological Process GeneRIF
Set type: genes linked to the term through PubMed papers that mention both

Genes (10):
- cc2d2a (coiled-coil and C2 domain containing 2A)
- cdh2 (cadherin 2, type 1, N-cadherin (neuronal))
- dre-mir-722 (microRNA 722)
- gnb1a (G protein subunit beta 1a)
- itga8 (integrin subunit alpha 8)
- kctd13 (potassium channel tetramerization domain containing 13)
- pcdh15a (protocadherin-related 15a)
- rab8a (RAB8A, member RAS oncogene family)
- rac2 (Rac family small GTPase 2)
- srgap2 (SLIT-ROBO Rho GTPase activating protein 2)
